GO Biological Process 2018
Organism: Drosophila melanogaster
Source: FlyEnrichr
Each entry lists genes annotated to a Gene Ontology biological process.

scf, pho, Top2, Top3beta, Top1, Top3alpha (DNA conformation change (GO:0071103))
UQCR-14, bsf, ox, UQCR-14L, Ttc19 (respiratory chain complex III assembly (GO:0017062))
UQCR-14, bsf, ox, UQCR-14L, Ttc19 (mitochondrial respiratory chain complex III biogenesis (GO:0097033))
ras, mal, cin, Uba4, awd (GTP metabolic process (GO:0046039))
prt, st, Vmat, bw, w (amine transport (GO:0015837))
mav, dpp, myo, Actbeta, babo, scw, gbb, daw (regulation of pathway-restricted SMAD protein phosphorylation (GO:0060393))
bap, srp, twi, bin, htl (mesodermal cell differentiation (GO:0048333))
bap, srp, twi, bin, htl (cell fate commitment involved in formation of primary germ layer (GO:0060795))
CG3038, botv, CG11357, ttv, sgl, sfl, brn, Hs2st (cellular polysaccharide biosynthetic process (GO:0033692))
btd, kn, oc, en, ems, hh (anterior head development (GO:0097065))
mus201, cnn, CG17493, dila, CG31802, gwl, chb, Gen (regulation of centrosome cycle (GO:0046605))
rtv, kkv, knk, Gnpnat, exp, reb (glucosamine-containing compound biosynthetic process (GO:1901073))
tll, gl, so, sog, gt (endocrine system development (GO:0035270))
t, CG5235, olf413, Tbh, ple (catecholamine biosynthetic process (GO:0042423))
AOX3, ry, AOX4, AOX1, AOX2 (xanthine metabolic process (GO:0046110))
CG31473, sgll, Hmgcr, LBR, CG11162, CG15343, CG1998 (organic hydroxy compound biosynthetic process (GO:1901617))
Sema2a, Sema1a, Sema2b, Sema1b, tap, Sema5c (negative regulation of axon guidance (GO:1902668))
Gli, Nlg1, CG10339, Nlg3, Nlg2, Nlg4 (postsynapse assembly (GO:0099068))
CG7737, CG5653, CG6034, CG8032, CG7460, CG10561 (polyamine catabolic process (GO:0006598))
CG7737, SamDC, CG5653, CG6034, CG8032, CG7460, CG10561 (spermine metabolic process (GO:0008215))
CG6999, CG32708, CG40813, CG32706, CG10993 (rRNA 5'-end processing (GO:0000967))
Adgf-D, Adgf-E, Adgf-A, Adgf-B, Adgf-C, Ada, Aprt, Adgf-A2 (purine nucleobase salvage (GO:0043096))
Adgf-D, Adgf-E, Adgf-A, Adgf-B, Adgf-C, Ada, Adgf-A2 (hypoxanthine biosynthetic process (GO:0046101))
tw, sordd2, sordd1, CG11999, CG32847, CG5199, TER94, CG8141 (cellular response to misfolded protein (GO:0071218))
CG18135, CG3942, CG2818, CG15533, CG15534, CG11619, CG9394 (phospholipid catabolic process (GO:0009395))
CG18135, CG3942, CG2818, CG11619, Hydr2, CG9394 (glycerolipid catabolic process (GO:0046503))
Pgi, G6P, Pgk, fbp, CG9961, Tpi (hexose biosynthetic process (GO:0019319))
pont, rept, Nufip, CG4022, CG10055 (small nucleolar ribonucleoprotein complex assembly (GO:0000491))
Sytalpha, Syt4, Syt1, btsz, Syt14, Sytbeta, Syt7 (regulation of regulated secretory pathway (GO:1903305))
CG12290, TyrRII, Dop1R2, Dop2R, DopEcR, Octalpha2R, Oct-TyrR, TyrR (adrenergic receptor signaling pathway (GO:0071875))
Rrp40, RpS21, Rrp4, Rrp42, Rrp45, sta (rRNA 3'-end processing (GO:0031125))
Mst27D, Eb1, CG15306, CG32371, CG18190, CG2955 (protein localization to microtubule cytoskeleton (GO:0072698))
CG10413, NKCC, Ncc69, kcc, CG12773 (monovalent inorganic cation homeostasis (GO:0055067))
nrv3, CG11703, Atpalpha, JYalpha, nrv2, CG5250, CG33310, nrv1 (sodium ion export (GO:0071436))
CG9667, Brr2, Prp18, Prp19, fand (spliceosomal conformational changes to generate catalytic conformation (GO:0000393))
Adgf-D, Adgf-E, Adgf-A, Adgf-B, Adgf-C, Ada, Adgf-A2 (inosine metabolic process (GO:0046102))
Adgf-D, Adgf-E, Adgf-A, Adgf-B, Adgf-C, Ada, Adgf-A2 (purine ribonucleoside biosynthetic process (GO:0046129))
CG10413, NKCC, Ncc69, kcc, CG12773 (monovalent inorganic anion homeostasis (GO:0055083))
Atg8a, Atg8b, Nprl2, Atg7, Atg6, Atg5 (cellular response to nitrogen levels (GO:0043562))
Smg5, Ogg1, RPA1, rad50, Smg6 (RNA-dependent DNA biosynthetic process (GO:0006278))
